Organism: Homo sapiens
Source: KEA3, Cheng.PPI library
Content: binding partners compiled by Cheng and colleagues

Interacting proteins (13):
- ATF1 (activating transcription factor 1)
- CALM1 (calmodulin 1)
- CAMKK1 (calcium/calmodulin dependent protein kinase kinase 1)
- CAMKK2 (calcium/calmodulin dependent protein kinase kinase 2)
- EIF4G3 (eukaryotic translation initiation factor 4 gamma 3)
- GAPDH (glyceraldehyde-3-phosphate dehydrogenase)
- GCM1 (GCM transcription factor 1)
- HDAC2 (histone deacetylase 2)
- HDAC4 (histone deacetylase 4)
- HDAC5 (histone deacetylase 5)
- HDAC9 (histone deacetylase 9)
- NOS1 (nitric oxide synthase 1)
- SYN1 (synapsin I)

Kinase: CAMK1 (calcium/calmodulin dependent protein kinase I)
